KMT2A
Homo sapiens, miEAA, TransmiR Transcription factors precursor

microRNAs (635):
hsa-let-7g, hsa-let-7i, hsa-mir-101-1, hsa-mir-101-2, hsa-mir-10392, hsa-mir-10393, hsa-mir-10394, hsa-mir-10396a, hsa-mir-10397, hsa-mir-10398, hsa-mir-10399, hsa-mir-103a-1, hsa-mir-103a-2, hsa-mir-10522, hsa-mir-10523, hsa-mir-106b, hsa-mir-107, hsa-mir-1178, hsa-mir-1180, hsa-mir-1181, hsa-mir-1182, hsa-mir-1183, hsa-mir-1184-1, hsa-mir-1200, hsa-mir-1204,
hsa-mir-1205, hsa-mir-1206, hsa-mir-1207, hsa-mir-12114, hsa-mir-12115, hsa-mir-12119, hsa-mir-12122, hsa-mir-12127, hsa-mir-12130, hsa-mir-12133, hsa-mir-12135, hsa-mir-12136, hsa-mir-1225, hsa-mir-1226, hsa-mir-1227, hsa-mir-1234, hsa-mir-1236, hsa-mir-124-1, hsa-mir-1243, hsa-mir-1248, hsa-mir-1252, hsa-mir-1253, hsa-mir-1255a, hsa-mir-1255b-2, hsa-mir-1256,
hsa-mir-1268b, hsa-mir-1273c, hsa-mir-1276, hsa-mir-1278, hsa-mir-128-1, hsa-mir-128-2, hsa-mir-1281, hsa-mir-1284, hsa-mir-1285-1, hsa-mir-1288, hsa-mir-1289-1, hsa-mir-1290, hsa-mir-1291, hsa-mir-1292, hsa-mir-1293, hsa-mir-1294, hsa-mir-1296, hsa-mir-1302-10, hsa-mir-1302-11, hsa-mir-1302-2, hsa-mir-1302-3, hsa-mir-1302-9, hsa-mir-1303, hsa-mir-1304, hsa-mir-1307,
hsa-mir-130b, hsa-mir-1322, hsa-mir-1343, hsa-mir-137, hsa-mir-139, hsa-mir-146a, hsa-mir-146b, hsa-mir-147b, hsa-mir-148a, hsa-mir-151a, hsa-mir-152, hsa-mir-153-1, hsa-mir-1537, hsa-mir-1538, hsa-mir-1539, hsa-mir-155, hsa-mir-15a, hsa-mir-15b, hsa-mir-16-1, hsa-mir-16-2, hsa-mir-17, hsa-mir-1825, hsa-mir-1843, hsa-mir-18a, hsa-mir-1908,
hsa-mir-1909, hsa-mir-1913, hsa-mir-1976, hsa-mir-19a, hsa-mir-19b-1, hsa-mir-20a, hsa-mir-21, hsa-mir-210, hsa-mir-2110, hsa-mir-2116, hsa-mir-219a-1, hsa-mir-22, hsa-mir-2276, hsa-mir-2277, hsa-mir-2278, hsa-mir-2355, hsa-mir-23a, hsa-mir-23b, hsa-mir-24-1, hsa-mir-24-2, hsa-mir-2467, hsa-mir-25, hsa-mir-2682, hsa-mir-27a, hsa-mir-27b,
hsa-mir-2909, hsa-mir-301b, hsa-mir-3064, hsa-mir-30c-1, hsa-mir-30e, hsa-mir-31, hsa-mir-3115, hsa-mir-3120, hsa-mir-3121, hsa-mir-3122, hsa-mir-3126, hsa-mir-3128, hsa-mir-3130-2, hsa-mir-3132, hsa-mir-3133, hsa-mir-3134, hsa-mir-3135a, hsa-mir-3136, hsa-mir-3137, hsa-mir-3138, hsa-mir-3140, hsa-mir-3143, hsa-mir-3146, hsa-mir-3150a, hsa-mir-3150b,
hsa-mir-3151, hsa-mir-3153, hsa-mir-3155a, hsa-mir-3157, hsa-mir-3158-1, hsa-mir-3160-1, hsa-mir-3162, hsa-mir-3163, hsa-mir-3165, hsa-mir-3171, hsa-mir-3173, hsa-mir-3175, hsa-mir-3177, hsa-mir-3180-1, hsa-mir-3180-2, hsa-mir-3180-3, hsa-mir-3180-5, hsa-mir-3181, hsa-mir-3183, hsa-mir-3188, hsa-mir-3192, hsa-mir-3194, hsa-mir-3197, hsa-mir-3198-2, hsa-mir-3199-2,
hsa-mir-32, hsa-mir-320a, hsa-mir-320b-1, hsa-mir-330, hsa-mir-335, hsa-mir-339, hsa-mir-33a, hsa-mir-340, hsa-mir-34b, hsa-mir-34c, hsa-mir-3605, hsa-mir-3609, hsa-mir-3610, hsa-mir-3611, hsa-mir-3613, hsa-mir-3614, hsa-mir-3620, hsa-mir-3648-2, hsa-mir-3651, hsa-mir-3652, hsa-mir-3654, hsa-mir-3655, hsa-mir-3657, hsa-mir-3658, hsa-mir-3661,
hsa-mir-3662, hsa-mir-3663, hsa-mir-3665, hsa-mir-3671, hsa-mir-3677, hsa-mir-3678, hsa-mir-3680-2, hsa-mir-3684, hsa-mir-3688-2, hsa-mir-3691, hsa-mir-3692, hsa-mir-378d-2, hsa-mir-378e, hsa-mir-378j, hsa-mir-3909, hsa-mir-3912, hsa-mir-3913-1, hsa-mir-3916, hsa-mir-3917, hsa-mir-3922, hsa-mir-3926-1, hsa-mir-3936, hsa-mir-3939, hsa-mir-3940, hsa-mir-3941,
hsa-mir-3942, hsa-mir-3944, hsa-mir-3973, hsa-mir-4256, hsa-mir-4263, hsa-mir-4295, hsa-mir-4296, hsa-mir-4306, hsa-mir-4308, hsa-mir-4310, hsa-mir-4315-1, hsa-mir-4315-2, hsa-mir-4322, hsa-mir-4323, hsa-mir-4326, hsa-mir-4422, hsa-mir-4434, hsa-mir-4439, hsa-mir-4440, hsa-mir-4441, hsa-mir-4442, hsa-mir-4444-1, hsa-mir-4446, hsa-mir-4448, hsa-mir-4449,
hsa-mir-4453, hsa-mir-4466, hsa-mir-4467, hsa-mir-4469, hsa-mir-4470, hsa-mir-4473, hsa-mir-4476, hsa-mir-4477b, hsa-mir-4479, hsa-mir-4482, hsa-mir-4485, hsa-mir-4498, hsa-mir-4499, hsa-mir-449a, hsa-mir-449b, hsa-mir-449c, hsa-mir-4500, hsa-mir-4503, hsa-mir-4504, hsa-mir-4508, hsa-mir-4511, hsa-mir-4512, hsa-mir-4515, hsa-mir-4517, hsa-mir-4519,
hsa-mir-4520-2, hsa-mir-4523, hsa-mir-4534, hsa-mir-4540, hsa-mir-4633, hsa-mir-4639, hsa-mir-4642, hsa-mir-4644, hsa-mir-4647, hsa-mir-4651, hsa-mir-4653, hsa-mir-4654, hsa-mir-4655, hsa-mir-4657, hsa-mir-4658, hsa-mir-4659a, hsa-mir-4660, hsa-mir-4665, hsa-mir-4666a, hsa-mir-4667, hsa-mir-4668, hsa-mir-4671, hsa-mir-4676, hsa-mir-4677, hsa-mir-4680,
hsa-mir-4681, hsa-mir-4685, hsa-mir-4687, hsa-mir-4695, hsa-mir-4698, hsa-mir-4700, hsa-mir-4706, hsa-mir-4707, hsa-mir-4709, hsa-mir-4715, hsa-mir-4721, hsa-mir-4723, hsa-mir-4729, hsa-mir-4730, hsa-mir-4731, hsa-mir-4733, hsa-mir-4738, hsa-mir-4741, hsa-mir-4742, hsa-mir-4744, hsa-mir-4747, hsa-mir-4748, hsa-mir-4749, hsa-mir-4750, hsa-mir-4751,
hsa-mir-4753, hsa-mir-4754, hsa-mir-4755, hsa-mir-4757, hsa-mir-4762, hsa-mir-4771-2, hsa-mir-4774, hsa-mir-4775, hsa-mir-4777, hsa-mir-4779, hsa-mir-4781, hsa-mir-4782, hsa-mir-4785, hsa-mir-4786, hsa-mir-4794, hsa-mir-4795, hsa-mir-4796, hsa-mir-4797, hsa-mir-4799, hsa-mir-4804, hsa-mir-484, hsa-mir-4999, hsa-mir-499a, hsa-mir-5001, hsa-mir-5004,
hsa-mir-5006, hsa-mir-5009, hsa-mir-5010, hsa-mir-5047, hsa-mir-5090, hsa-mir-5091, hsa-mir-5094, hsa-mir-5188, hsa-mir-5192, hsa-mir-5194, hsa-mir-544b, hsa-mir-548aa-2, hsa-mir-548ac, hsa-mir-548al, hsa-mir-548aq, hsa-mir-548ar, hsa-mir-548as, hsa-mir-548at, hsa-mir-548aw, hsa-mir-548b, hsa-mir-548bb, hsa-mir-548c, hsa-mir-548d-1, hsa-mir-548e, hsa-mir-548f-1,
hsa-mir-548j, hsa-mir-548k, hsa-mir-548l, hsa-mir-548n, hsa-mir-548o-2, hsa-mir-548v, hsa-mir-550a-1, hsa-mir-550a-2, hsa-mir-550a-3, hsa-mir-551b, hsa-mir-553, hsa-mir-554, hsa-mir-555, hsa-mir-556, hsa-mir-558, hsa-mir-5581, hsa-mir-5582, hsa-mir-5585, hsa-mir-5586, hsa-mir-5588, hsa-mir-562, hsa-mir-564, hsa-mir-567, hsa-mir-568, hsa-mir-5680,
hsa-mir-5684, hsa-mir-5687, hsa-mir-5690, hsa-mir-5692c-2, hsa-mir-5695, hsa-mir-5696, hsa-mir-5697, hsa-mir-5703, hsa-mir-5704, hsa-mir-5706, hsa-mir-5708, hsa-mir-571, hsa-mir-574, hsa-mir-576, hsa-mir-578, hsa-mir-579, hsa-mir-580, hsa-mir-581, hsa-mir-583, hsa-mir-586, hsa-mir-588, hsa-mir-589, hsa-mir-590, hsa-mir-591, hsa-mir-592,
hsa-mir-593, hsa-mir-597, hsa-mir-598, hsa-mir-601, hsa-mir-604, hsa-mir-606, hsa-mir-6070, hsa-mir-6075, hsa-mir-6079, hsa-mir-6081, hsa-mir-6084, hsa-mir-609, hsa-mir-6090, hsa-mir-611, hsa-mir-6124, hsa-mir-6125, hsa-mir-613, hsa-mir-6132, hsa-mir-616, hsa-mir-618, hsa-mir-619, hsa-mir-620, hsa-mir-621, hsa-mir-623, hsa-mir-624,
hsa-mir-625, hsa-mir-627, hsa-mir-628, hsa-mir-635, hsa-mir-636, hsa-mir-637, hsa-mir-638, hsa-mir-639, hsa-mir-640, hsa-mir-641, hsa-mir-643, hsa-mir-644a, hsa-mir-648, hsa-mir-6501, hsa-mir-6502, hsa-mir-6505, hsa-mir-6506, hsa-mir-6508, hsa-mir-6509, hsa-mir-6511a-1, hsa-mir-6511b-1, hsa-mir-6512, hsa-mir-6513, hsa-mir-6514, hsa-mir-6515,
hsa-mir-6516, hsa-mir-6529, hsa-mir-658, hsa-mir-659, hsa-mir-663a, hsa-mir-664a, hsa-mir-664b, hsa-mir-671, hsa-mir-6719, hsa-mir-6728, hsa-mir-6729, hsa-mir-6730, hsa-mir-6733, hsa-mir-6735, hsa-mir-6736, hsa-mir-6738, hsa-mir-6739, hsa-mir-6740, hsa-mir-6741, hsa-mir-6748, hsa-mir-6749, hsa-mir-6750, hsa-mir-6754, hsa-mir-6755, hsa-mir-6757,
hsa-mir-6758, hsa-mir-6759, hsa-mir-6762, hsa-mir-6764, hsa-mir-6766, hsa-mir-6767, hsa-mir-6769a, hsa-mir-6770-1, hsa-mir-6770-3, hsa-mir-6774, hsa-mir-6775, hsa-mir-6778, hsa-mir-6780a, hsa-mir-6780b, hsa-mir-6781, hsa-mir-6782, hsa-mir-6783, hsa-mir-6788, hsa-mir-6789, hsa-mir-6790, hsa-mir-6791, hsa-mir-6793, hsa-mir-6794, hsa-mir-6796, hsa-mir-6797,
hsa-mir-6798, hsa-mir-6800, hsa-mir-6801, hsa-mir-6802, hsa-mir-6803, hsa-mir-6804, hsa-mir-6806, hsa-mir-6807, hsa-mir-6810, hsa-mir-6812, hsa-mir-6816, hsa-mir-6817, hsa-mir-6818, hsa-mir-6819, hsa-mir-6820, hsa-mir-6822, hsa-mir-6824, hsa-mir-6825, hsa-mir-6826, hsa-mir-6827, hsa-mir-6831, hsa-mir-6836, hsa-mir-6837, hsa-mir-6838, hsa-mir-6839,
hsa-mir-6840, hsa-mir-6842, hsa-mir-6843, hsa-mir-6844, hsa-mir-6845, hsa-mir-6848, hsa-mir-6849, hsa-mir-6850, hsa-mir-6852, hsa-mir-6853, hsa-mir-6854, hsa-mir-6855, hsa-mir-6856, hsa-mir-6859-1, hsa-mir-6861, hsa-mir-6862-1, hsa-mir-6862-2, hsa-mir-6864, hsa-mir-6865, hsa-mir-6866, hsa-mir-6867, hsa-mir-6868, hsa-mir-6869, hsa-mir-6870, hsa-mir-6874,
hsa-mir-6876, hsa-mir-6877, hsa-mir-6879, hsa-mir-6881, hsa-mir-6882, hsa-mir-6885, hsa-mir-6888, hsa-mir-6889, hsa-mir-6890, hsa-mir-7-1, hsa-mir-7106, hsa-mir-7109, hsa-mir-7110, hsa-mir-7111, hsa-mir-7112, hsa-mir-7150, hsa-mir-744, hsa-mir-760, hsa-mir-761, hsa-mir-762, hsa-mir-765, hsa-mir-770, hsa-mir-7705, hsa-mir-7706, hsa-mir-7844,
hsa-mir-7845, hsa-mir-7851, hsa-mir-7855, hsa-mir-7856, hsa-mir-7973-2, hsa-mir-7974, hsa-mir-7976, hsa-mir-8055, hsa-mir-8057, hsa-mir-8064, hsa-mir-8066, hsa-mir-8074, hsa-mir-8075, hsa-mir-8077, hsa-mir-8078, hsa-mir-8082, hsa-mir-8085, hsa-mir-8086, hsa-mir-877, hsa-mir-9-1, hsa-mir-9-2, hsa-mir-922, hsa-mir-92a-1, hsa-mir-93, hsa-mir-937,
hsa-mir-938, hsa-mir-939, hsa-mir-940, hsa-mir-941-1, hsa-mir-941-2, hsa-mir-941-3, hsa-mir-941-4, hsa-mir-941-5, hsa-mir-943, hsa-mir-95
